Gene list: apnea
Species: Mus musculus (genes given as human orthologs)
Database: Harmonizome dataset MPO Gene-Phenotype Associations
Description: Lack of breathing with no movement of the respiratory muscles and no exchange of air in the lungs. This term refers to a disposition to have recurrent episodes of apnea rather than to a single event. (Human Phenotype Ontology, HP_0002104)
Link: http://www.informatics.jax.org/searches/Phat.cgi?id=MP:0001957
Set type: phenotype
Association: gene-phenotype associations from phenotyping studies of knockout mice
Measurement: association by various assays depending on phenotype

Genes (20):
- NALCN (sodium leak channel, non-selective)
- DSCAM (DS cell adhesion molecule)
- GRIN1 (glutamate ionotropic receptor NMDA type subunit 1)
- SCN10A (sodium voltage-gated channel alpha subunit 10)
- SLC6A9 (solute carrier family 6 member 9)
- PHOX2B (paired like homeobox 2B)
- KCNN3 (potassium calcium-activated channel subfamily N member 3)
- CHRNB2 (cholinergic receptor nicotinic beta 2 subunit)
- MAFB (MAF bZIP transcription factor B)
- ALPL (alkaline phosphatase, biomineralization associated)
- SIX1 (SIX homeobox 1)
- TLX3 (T cell leukemia homeobox 3)
- GSX2 (GS homeobox 2)
- GPHN (gephyrin)
- ADK (adenosine kinase)
- DHCR7 (7-dehydrocholesterol reductase)
- NDUFS4 (NADH:ubiquinone oxidoreductase subunit S4)
- MECP2 (methyl-CpG binding protein 2)
- KCNA2 (potassium voltage-gated channel subfamily A member 2)
- SLC5A3 (solute carrier family 5 member 3)
